Organism: Homo sapiens
Source: Enrichr library ARCHS4 Kinases Coexp
Set type: genes whose expression correlates most with the named gene across public RNA-seq samples
Resource: http://amp.pharm.mssm.edu/archs4

Genes (299):
CIP2A, MRPL3, KIF15, SKA1, CTPS1, CDC25A, PSIP1, DESI2, CENPF, MZT1, NCAPD2, POLR3G, ARHGAP11A, INCENP, CDC20, HELLS, PARPBP, NCAPH, HAUS6, PLK4, RAD21, CDCA2, UBE2T, XRCC5, G2E3,
TERF1, HMMR, TCP1, C4orf46, WDHD1, HMGB1, CKAP2, EIF4E, STIL, SMC3, USP44, RFC3, CENPU, LBR, SPDL1, NEK2, MGME1, DEK, DSCC1, CENPN, CKS2, KIF2C, SYNCRIP, PSMA3, PAICS,
RAD54B, NOP58, RBBP8, NAA15, ABCE1, SRPK1, PBK, TRAIP, GART, KIF4A, SLC7A3, TSN, SSB, DCP2, LIN9, CCNB2, KNSTRN, UGP2, KIF11, CENPA, BRCA2, PRR11, BUB3, METAP2, CCT4,
ANLN, DBF4, SMC4, NEIL3, DCAF13, RAN, HMGB3, IARS1, RCC2, PSRC1, MKI67, CDC25C, NDC1, NUCKS1, TUBB, AURKB, CENPQ, RFC5, HSPD1, PRC1, DHFR, ARL6IP1, MSH2, SUV39H2, POC1A,
FEN1, TIMELESS, NAE1, FBXO5, HMGB2, MAD2L1, DDIAS, SHCBP1, ANP32E, PSMD14, NCAPG, PCNA, RACGAP1, H2AZ1, XPO1, ASPM, MSH6, CKAP2L, BZW1, PRPF40A, BCAT1, BUB1, SLC39A10, RP11-240B13.2, NOC3L,
MASTL, FANCM, NEMP1, MND1, MCM4, PA2G4, HYLS1, HEATR1, GTSE1, NPM1, TMPO, TARS1, NUP37, NUP155, DEPDC1, USP1, TROAP, NDC80, TRIM59, HNRNPA2B1, IGF2BP3, NR6A1, DTL, CDCA5, LDHB,
MTHFD2, KPNA2, PPIL1, CDC20P1, ZWINT, PSMA4, GINS2, HAT1, ERCC6L, ECT2, CCT3, NIF3L1, CCT6A, CDK1, RAD54L, CDKN3, SLC16A1, L1TD1, TRIP13, BARD1, RAD51AP1, DLGAP5, BUB1B, NAA50, BRIX1,
SUPT16H, OIP5, G3BP1, RUMY4, GMPS, TOP2A, CCT8, CDC6, HNRNPC, TUBA1B, HSP90AB1, PTTG1, PLK1, SRSF3, MCM6, EXO1, DDX21, CCDC18, IQGAP3, ARHGAP19, SAE1, KNTC1, CCNA2, MELK, DIAPH3,
KPNB1, HJURP, CEP55, CCT5, EIF1AX, CHAF1A, HNRNPF, FANCI, QSER1, CCNF, RRM2, RUMY2, SGO2, ESCO2, SGO1, TPX2, CKAP5, C18orf54, IPO5, SINHCAF, TICRR, NUP54, SACK1D, SMC2, RBMX,
RUMY1, ILF2, CCT2, GMNC, NASP, SASS6, CHEK1, NUF2, CENPO, CDCA8, SKA3, MYBL2, NOLC1, CSE1L, AURKA, CDC7, NUP205, POLA1, KIF18A, CDCA3, GMNN, UBE2C, TDP1, XRCC6, NCAPG2,
RUMY3, KIFC1, SALL4, SRSF10, MCM10, CENPI, NUSAP1, GINS1, WEE1, PRIM1, CRIPTO, MIS18A, DNA2, KIF20B, BLM, SPAG5, CENPE, ORC1, RRM1, KIF20A, KIF22, BIRC5, GTF2E1, PPAT, DEPDC1B,
TTF2, BORA, RFC4, VRK1, MIS18BP1, KIF14, NUP50, CKS1B, KIF23, JADE1, ESPL1, SET, FOXM1, MCM7, PTGES3, ZWILCH, NUDT21, MCM3, FANCD2, SERBP1, PIMREG, DHX33, DDX4, SRSF1

Gene set: TTK human kinase ARCHS4 coexpression
